# ZNF282 (zinc finger protein 282)

Organism: Homo sapiens
Source: ChEA3 tissue library, lung
Content: genes co-expressed with the factor in samples of this tissue

Co-expressed genes (300):
U2AF2, VARS1, SMG5, HSF1, NDOR1, SF3A2, ZNF653, PRRC2A, CLUH, DCAF15, RAB35, GCN1, PCNX3, PTBP1, MYBBP1A, SMPD4, RNF40, HGS, DVL2, KLF16, HNRNPAB, TRMT61A, FZR1, INCENP, RPTOR,
USP5, QSOX2, RAD54L, KIFC1, SIRT6, ZNF865, RAVER1, PELP1, DHX37, SMARCD1, CTU2, ARFGAP1, ALYREF, TARBP2, UBE3C, ZNF768, CHERP, NOC2L, NCDN, POLD1, DDX54, CCDC71, DNAJC11, TMEM259, SNRNP200,
CTPS1, SNRPA, CACTIN, ELAC2, SCAF1, CLASRP, HROB, PDCD11, FANCG, THOP1, REXO4, EIF5A, DUS1L, GPS1, TEDC2, NOP2, PKMYT1, CCDC137, LSM14B, NMT1, PPAN, RP11-22B23.1, TRIM28, CPSF4, RANGAP1,
DDX31, TWNK, CAD, SPINDOC, SGTA, TRAP1, SHC1, TRAF7, TFAP2A, CHTF18, TELO2, FAAP100, SRRT, ZNF777, PES1, WDR4, FBXL19, FIZ1, IQGAP3, TRPC4AP, RTKN, UBALD1, PPAN-P2RY11, CLPTM1, ZMYND19,
POLR1A, SNAPC4, REEP4, SLC4A2, E4F1, IPO4, FASTK, AJM1, RABL6, CCAR2, MAN1B1, TRAIP, H2AX, FANCA, RNF123, ZNF598, CDCA5, PLCB3, TRAPPC14, RNF31, TOP3B, EDC4, TMEM201, SACK1D, LARS2,
FSCN1, PTGES2, SCRIB, FBF1, PRCC, AP3D1, SLC5A6, NELFB, NPLOC4, MEN1, PFDN6, NSUN2, DROSHA, ZNF787, EZH2, KREMEN2, ZCCHC3, UBE2S, KLC2, ORC1, MCIDAS, KLHL17, CBX8, ZNF142, UHRF1,
BRME1, PLEKHN1, NCAPD3, FBXL6, CNOT3, RHOT2, CAPN15, VPS37D, LONP1, NCAPG2, SYMPK, SKIC2, TROAP, XAB2, HNRNPUL2-BSCL2, POLRMT, MRPL12, LMNB2, PRPF19, GAPDH, SND1, SART1, CDC20, ACAD9, LRPPRC,
DHX34, ZNF628, AURKB, NCAPD2, CEP131, TCOF1, SART3, ADCK5, ZBTB12, HJURP, ATP13A1, TEAD4, RRS1, SOX12, ANAPC2, CSNK1G2, KIF2C, RCC1, CDCA3, BYSL, MARS1, KDM5C, UPF1, ASPHD1, BCL2L12,
CDCA8, REXO1, TMEM250, MMP17, CDK11B, MCM7, PDF, RTEL1, AHCY, ATAD3A, CEP85, LRSAM1, SLC2A4RG, SSH3, CDC45, TRMU, HDGF, CENPB, SLC25A10, SENP3, LLGL1, MUS81, MYBL2, PPP1R16A, HIRA,
CARM1, SIX5, PSRC1, SMYD5, FASTKD4, TAF6L, CIZ1, ZC3H18, DAPK3, DDX11, NPM3, HCFC1, PHRF1, PLK1, CDCA2, AARS2, FBXO41, NLE1, NKX6-1, FAF2, TRIM37, VCP, RRP9, CPSF1, NACC1,
LEMD2, UBTF, PTDSS2, GLI4, ENTR1, VAX2, PHB2, MELK, NCAPH, CDK8, METTL25B, CENPO, RHBDD3, DNMT1, MSH2, WRAP53, BRAT1, GTF2H4, DDX27, RECQL4, RPS6KA4, YKT6, ZNF696, LIG1, ZNF775,
DHX16, ZNF205, TICRR, ABCF1, PHF23, PIK3R2, ERI3, TCF3, GJD3, AKT1S1, TAF15, UCK2, WDR46, CTB-60B18.22, SUPT5H, GIPC1, RCC1L, MTA2, BUB1, TTI1, NUCLEOLIN, PYCR3, CCDC86, UTP14A, ZNF784
